GO term: sclerotome development
Species: Sus scrofa
Database: Gene Ontology annotations
Description: The progression of the sclerotome over time, from its initial formation to the mature structure. The sclerotome is the portion of the somite that will give rise to a vertebra.
Identifier: GO:0061056
Parent terms: is a mesenchyme development; part of somite development
Aspect: biological process
Evidence codes: IEA electronic annotation

Genes annotated directly (3):
- MEOX1 (mesenchyme homeobox 1): involved in, IEA
- PAX1 (paired box 1): involved in, IEA
- SFRP2 (secreted frizzled related protein 2): involved in, IEA
